Organism: Mus musculus (genes given as human orthologs)
Source: Harmonizome dataset Allen Brain Atlas Adult Mouse Brain Tissue Gene Expression Profiles
Set type: tissue
Association: gene-tissue associations by differential expression of gene across tissues
Measurement: gene expression by in situ hybridization

High expression (643):
CIDEC, MSRB3, SPOCK3, RGS2, PTCHD3, KCNJ2, CDC42EP3, CCNA2, TIFA, RIC8B, CRYBG3, PCNA, CLIC3, RGS20, SRSF7, GPR6, C3orf70, SMAD4, ITGA5, CDK4, HTR1B, PABPC4L, FRMD8, KCNA4, RRM2,
FGF6, GBGT1, SLC25A27, ADCY5, TPST1, KDM3A, ZSWIM6, ARL4D, RGS9BP, DRD1, DZIP1L, WDCP, DCX, SPTBN1, TMEM256, PHC1, AP5Z1, GNAL, SOX8, CPNE5, TRAIP, BCL11B, RAB31, CDK19, H2BC4,
RPS6KA5, TPX2, CACNA2D3, SYNDIG1L, ERGIC2, DCHS1, INF2, CNST, SERPINA7, PDPK1, SMPD3, COL6A1, NETO1, CXADR, ARHGAP10, SPEG, TCP11X2, SPAG16, TOMM70, CLIC4, PPP2R2A, GAMT, CATSPERB, PHKA1, GPR146,
SLC31A1, RRAS, FLRT3, RPTN, DMC1, KLHL7, KCNQ5, B9D1, PPP1CA, TBC1D8, STK26, PPP1R1B, POU3F4, SF3B1, CXCR4, ACTN1, RAD51D, PRKAR2B, SOX2, CHLSN, SNIP1, DLX6, ZNF280C, GALNT6, CEP63,
IVNS1ABP, PTPN5, CRHR2, REM2, TENT2, S100A6, MAN1A1, TRIM59, CCND2, GAL3ST2, SLC44A1, ARG2, KPNA2, STRN, MIEF2, LPO, RASD2, MYT1L, PINX1, PPP1R9A, CHMP1B, RCE1, RNPEP, SH2D5, PDE10A,
SESN3, TRERF1, PDYN, DENND6A, GPR88, GPRIN3, CFAP126, CDHR3, CHRM4, TRPC4, TINF2, BCR, ADORA2A, HEXB, SH3RF2, E2F5, SERPINA9, AKAP8L, ARHGAP23, GPR15, ERICH1, CLEC4D, VAMP7, CLEC14A, GBP5,
DPY19L3, AKAP1, GPR83, PHETA2, TNFRSF19, GNA12, CEMIP2, PPP1R2, SPATA18, TTYH1, RGS9, DYNLRB2, CCDC125, SPN, SLCO5A1, HAAO, AP1S1, ST8SIA3, GUCY1A1, EGFR, RPS6KA4, FAM162B, IPPK, EIF4A1, CFD,
UNC79, MGMT, H1-6, DNALI1, GSG1L, LAMA3, PARD3, PPP3CA, GLT6D1, RARRES2, DGAT2, RNF8, DRD2, TMEM131L, DSG2, GNG7, PMEPA1, RARB, RBM28, C11orf96, MYO1D, DCLK2, METTL9, TMEM263, H1-2,
TRIM72, GABRG3, CSNK1G1, GGA3, DRC1, CA11, RASGRP2, SORBS1, P4HA1, SLC41A1, PCDHGA10, MN1, RAD18, SERTAD4, KIAA0232, S100PBP, HNRNPH1, WFS1, LZTS3, CROCC, DLX2, SPG21, MEIS2, GRM7, CTNNA1,
MED16, LCA5L, RYR1, ZNF180, SMARCA1, HEMK1, CACNG4, CSMD3, CEBPD, RNASET2, SGK1, CD4, SUN2, POLL, PSEN2, STEAP1, CFAP44, FLNA, PGM5, PRRX1, BAZ1A, CBR3, DOCK10, GOLGA7, PPP1R14A,
LCA5, CYP4A11, MCM7, CEL, TMEM116, RMDN1, ACVR1C, SYT6, FAM151B, LINGO3, PPP1R16B, ACY1, PTTG1IP, TESC, ZCCHC24, CFAP70, CHUK, MARK2, FBXO22, FRMPD2, ELMOD1, HACL1, HNRNPH3, LRP6, KAZN,
NUP93, RP2, SPHK2, ITGB1BP1, DNAH12, CA12, DEFB116, WDR86, CCDC187, GNB4, SRM, PRC1, NAA40, ERLIN1, SNX25, METTL4, RGS4, MAK, ARTN, SPMIP9, TMED7, SLC16A8, PNP, AREL1, IL17RE,
TMEM232, APOLD1, F13A1, CKAP2, STXBP3, CWC22, PGPEP1L, TMEM237, SMPDL3A, FAM110B, REC114, EDN1, ACAA2, TMEM47, SALL4, MRTFB, DYNLT5, TSPOAP1, ANKUB1, ADGRG7, OSBPL8, RSF1, MAPK1, ELMO3, TMOD1,
CHRNG, GPR149, GRM3, SLC35D3, MTM1, GRK5, ARPC2, DDX17, ZDHHC9, KRT13, VRK1, MMUT, RAP2B, FKBP1A, SAXO4, GTF3C1, KIF20A, CHTF8, ST6GALNAC2, PLCL2, ELAPOR1, LRRK2, CHMP3, DGKB, TDRP,
SH3PXD2B, FOXM1, DCUN1D3, SOX4, CHD9, DLEC1, ZNF287, TXNDC16, ALG10, ACVRL1, ZBTB20, NLRP12, ERC2, TTLL10, EFHC2, GGH, EFS, H2AC4, TTLL8, CA9, PRLR, WDR17, LMNB1, C1QA, HPSE2,
GPRASP3, TOP2A, MROH7, FOXJ1, CSRP2, ARHGEF9, NAAA, UGGT2, EZR, PCDHGA9, CFAP43, GPX1, GCNT3, OTULINL, FAM171A1, NTS, COCH, WFDC2, CD14, PRXL2C, SYT14, KCNK15, TNIP3, CECR2, STAG2,
TPH1, EIF2A, EFHC1, SRSF11, CFAP141, ZNF606, PRR15, POU3F2, IDH2, DHX32, NPAS2, B3GNT2, ACY3, ANKRD45, PCDHGA12, MYO1A, TRMT61A, RASGEF1B, MCAT, ZDHHC7, ANKS1B, TACR1, INTS14, C1QTNF2, LRATD1,
RPS6KA2, USP2, RPS6KA3, CCDC78, WNT16, SBF2, DNAI4, FAR1, ZC3H12D, FHIP2B, FGFRL1, MUSK, PLIN3, GAD1, CFAP300, UBALD1, KCNIP2, MYO7A, NAA30, DGUOK, SERPINB9, CLIP4, ZFX, KLHDC7A, DNHD1,
SPTBN4, CRABP1, ACACB, DLL1, GADD45G, RFC2, SKA1, TMED1, ODAD1, ATP2B1, RDH5, LIAT1, ZSWIM5, TMEM114, CHRNA2, NR2E1, TWF1, F5, CCDC178, CNTNAP3, ARL13A, MKI67, UBE2D2, TEX56P, JAK1,
GCNT2, GPANK1, CASD1, TMEM164, DNAH2, SPATA2L, FGD5, CACNA1H, PRR16, CAPSL, FNDC9, AK7, NID2, FKBP10, WDR54, SOWAHA, ZBBX, MXRA8, SLC2A13, JAK2, AQP1, CDH17, RRP1B, HPGD, PENK,
KLF2, TIAM2, GOT1L1, HNRNPA2B1, RCC2, PIERCE1, RTKN, SAMD15, LPAR1, TTC21A, LRRC36, ENKUR, HNRNPAB, ZYG11A, MSI1, TPRG1, OLIG1, NEDD9, COL8A2, FYB2, SCMH1, FOLR1, IFT140, TOB1, PRR32,
CCNL1, SP2, UGT2B7, ADCY10, BIRC7, ZFYVE21, LMO2, TTR, CYP2C18, SRRT, ZSCAN20, PALMD, CYB5R2, CD9, BBS2, CLVS1, RNASE13, TNFAIP6, ZNRF1, TP53BP2, TBX19, SYNPR, TMEM107, SORBS3, GFER,
GAD2, LZTS1, FBXL13, DUSP13B, DNAAF3, PTBP1, U2SURP, WDFY1, NRG2, RNASE4, ECEL1, STAT4, DDX5, ID4, TBX6, ZDHHC14, THBS4, MCHR1, TMEM273, FAM229B, MS4A2, BPIFB2, NCR1, TDRD7, BZW2,
USF3, KDM3B, BAIAP2, GLCCI1, KHDRBS1, PYROXD2, ODAD2, PGLS, CHST15, ACTRT3, LARP7, CD47, SELENBP1, XRN2, BPTF, SERPINE2, ARX, ZC3H6, SDF2L1, MME, CALML4, RPL27, GRIA2, GALNT13, AK9,
PKHD1, LRATD2, SFI1, PRKCH, C20orf96, BAHCC1, KIF9, ARHGAP20, POU4F3, CTSA, SMARCD1, CDH8, GRIPAP1, LYG2, DUSP11, DDX60, RRAGD, C1QC, PCOLCE, CD68, TAX1BP3, TMEM72, TIAL1, TRIM47, KIF11,
PDE7B, TRPM3, ACER2, PCED1B, DGKH, HIPK1, CRYBB3, NEXN, INPPL1, LDLRAD4, NAT8B, NFKB1, KCNK2, SMIM14, KCNA5, AKT2, NCAPG2, GRIK2

Low expression (627):
ATG7, SLC38A12, CHST6, APOA2, TMEM9B, SNAP91, MMAA, OLFM1, CSNK2B, SLC38A7, TAF1D, ARHGDIG, OPTN, CDS2, SHQ1, BCL7B, RNPS1, CNGA2, SEPTIN3, ZBTB24, MATN1, WDR25, EMC9, SLC4A8, RTN4IP1,
GEMIN4, PLA2G10, PRMT7, TAT, LAS1L, RTN2, VPS16, NUTF2, LAD1, LEP, NEUROD1, ALDH1L2, NUP42, LYSET, SLC6A14, MRPL18, STXBP1, ST8SIA5, MFSD6, GCK, HAUS8, DCTD, KLHDC2, CAMTA2, PPM1G,
ITIH1, CLN3, CNR2, SPSB2, SLC20A1, UBL4A, DEGS2, CHCHD6, HECW1, HAX1, SZT2, KIF1A, P4HA2, NSUN4, MAST1, DKK4, ZFP42, APBA1, SLC5A1, CDKL1, GNG3, G6PC1, APOC4, TRMT11, PADI1,
DPH6, CDK2AP1, TTLL12, RDH12, TMEM150C, LMO1, KLK3, MIF, ADCY8, TRMT6, ACOXL, ATM, DEPTOR, MEOX1, CLDND2, SPRR1A, AARD, RPS6KB1, TNFRSF21, CXCR2, BCL2A1, BORCS5, USP16, MRPL32, HSD17B2,
PDK3, TCEA3, IMPA2, DET1, RTN4R, ORAI1, PELI2, MOGAT2, SH3GL2, RWDD2B, GRM2, LSAMP, RABL3, SYT13, UGT2B28, RNF40, PEX14, MTHFD1L, RAB11FIP5, CPEB1, AGAP3, NAV1, EMILIN2, TSPEAR, SLC17A4,
ARMCX3, TOMM40L, CDKN2D, FGF19, AMPH, ZNF503, GNAT1, SFN, SRP68, GPR18, FKBP3, MYSM1, HSD3B1, NUP54, CASP8AP2, DGKE, IKBKB, TCERG1, SUDS3, GNPDA1, CCDC32, DYNC1I1, CLINT1, PPP3R2, PFKFB2,
ERC1, ADPGK, VPS18, STRBP, FETUB, TRAF7, PSTK, SIGLEC9, TMEM128, NAA15, EDEM1, LRRC61, KLHL32, NLRP5, CLOCK, USP8, ST3GAL3, NPNT, UTP3, NRN1, WIZ, ARMCX5, SCAMP4, SRP54, RNASEH2A,
JAML, COL4A2, RNF222, PFDN1, NUFIP1, KLC2, TAF5L, ITGBL1, BID, RHEBL1, DNAJC6, CRKL, PCDHA12, ENTR1, TNK2, TBX21, DRAM1, IMPG1, FOXI1, ARHGAP15, CLCC1, ARHGAP17, STMN3, PRMT6, CCDC127,
SLC2A8, CABYR, THAP1, CCDC22, POLR3K, TSR3, IGSF21, GLS, PAM16, GTF2A2, RNF115, GLUD1, RNF19B, TM6SF1, LHX5, CENPQ, ARRDC2, CASTOR1, MASTL, IL16, STK4, TPP2, TRIM25, WARS1, MYC,
EHD3, SERPINF2, ARHGEF1, CD34, ARL8B, WDR18, DKKL1, SYNGR1, CAST, CLYBL, COG5, TXNDC15, YWHAH, RNF130, NOXRED1, PABPC5, NSDHL, B4GALT5, CASP9, UCHL5, LRRC57, CS, HAPSTR1, PPP2R2B, MCM9,
IRF9, ADAMTS7, GALNT1, BTBD3, MRPL47, FIBIN, RHBDF2, GINS4, C10orf88, SENP5, MSH2, STRIP1, MRPS2, FASTKD4, CIAPIN1, APOC2, ZNF639, NIPBL, RNF170, MARCHF1, PTDSS1, HTR3B, KPNA4, PSMD2, SLC27A3,
SCAND1, RNF185, ABHD6, TANC1, KCNC4, CCDC136, INHBE, SATB2, USO1, PGM2, DENND4B, SLC5A11, RGS18, EIF2B4, HECTD2, CD83, PLA2G2C, CSDC2, CRBN, EFNA3, MRPL46, AARS1, ASF1A, ZG16, MRPL48,
LMBR1L, DUOXA2, HEBP2, CASC3, MARCHF2, XKR7, GK5, SNCB, GARIN5A, BARX2, LMOD2, PRELID3B, CSNK1G2, GPR180, CAPN1, TBCK, SLC19A2, SNX11, ZBTB48, PSMC3, SLC36A4, NTF4, RHCG, SLC23A2, GABBR2,
APBA2, SLC2A6, ALDH9A1, INAVA, HK1, C2orf76, SCPEP1, ATP5IF1, MED24, SDR42E1, SLC16A10, CIP2A, DENND3, LRRN4CL, ART5, PLAC8, CCL21, GLE1, EMG1, PPCS, RARA, LYNX1, RIMS1, OFD1, SYP,
SLC38A4, IDI1, ZNF395, MGAT5, HHATL, CNOT6, NDUFAF2, CHRD, GSTK1, FHOD3, SEMA4A, GPT, LASP1, PPM1A, CMTM4, TOR1A, WASHC5, PABPC4, INA, DNASE1L1, NDUFAF1, CDK16, IL1R2, COPA, PLA2G4A,
GDAP1L1, HACD1, ELAVL2, LMNA, SYN1, HSF2, SLC9A9, NXPH4, SLC30A3, RECQL5, COX11, EPHA10, AIMP2, SEC24A, ERGIC1, RIPK2, SEC23A, LSM12, STEEP1, PIK3AP1, CIBAR1, LRP3, NECTIN1, SLC25A36, PALM2AKAP2,
OCIAD1, SNPH, GFPT2, TLX2, SLC25A46, GLRB, RUSC2, MS4A7, MEPE, GPATCH2, SIRT5, SPATA2, USP18, CORO1A, EFR3B, TAF13, ACKR1, EPHA3, C11orf86, PLA2G4B, PRNP, PDE4A, TMEM87A, NAPRT, STX19,
PAK1, GLRX, DNM2, SARM1, GALNT9, IL5, YEATS4, SCNN1G, PSMB1, CBLN3, ZYX, COX6B1, NDRG3, NPDC1, WWP2, AQP9, AKR1D1, DPH7, CARMIL2, NDUFB4, FBXO33, ACAD11, SLC26A6, EIF1AY, CCDC71L,
B3GAT3, TMX2, GLYCTK, MEP1A, FH, HMCN1, RHOH, PFDN4, MTF1, ALPG, RXYLT1, ZSWIM3, CA7, ASB5, VDAC3, ANXA1, EIF4G3, DFFA, MTFP1, LETMD1, IGSF3, TIMM10B, STX1B, SLC35G2, HAUS4,
MAPK9, TAS1R2, FOXB1, PLG, TBXAS1, SLC47A1, PRMT3, VSIG1, GPN1, ATP6V1A, SKAP2, NECAB3, ANKRD1, MPL, PLCB3, CHP1, GPR55, DIPK1B, EPS15L1, HAPLN4, TELO2, DEPP1, BRSK2, KCNC2, CPA1,
SCN1B, OVGP1, GSTA3, HLA-DQA1, ANTXR2, MYADM, DNAH14, NKRF, SLC6A3, NVL, KCNH7, DCAF10, TFAP2A, COPE, C2orf68, ATP13A2, KCNJ3, AOX1, SPON2, MAFG, SLC25A22, TMEM41A, NSMCE1, ZNF420, PPM1L,
CANT1, CNOT4, VMA22, ATF4, NOP53, MAP3K9, ING5, IDNK, CETN3, CD40, TOPORS, DAXX, APOA5, ADAMTS2, NCAPH2, PAICS, MAST2, MRPL9, APMAP, WDR55, SLC2A4, TMPRSS11D, PHEX, CD200R1, NAP1L3,
CACYBP, GSTM4, D2HGDH, C1orf74, KPNA3, ZNF623, ARL16, CRIPTO, ABT1, PSMD4, DRG2, PTPRU, AADAC, NOL11, LYRM1, SLAMF6, EDDM3B, SNRNP25, KCNJ6, BHMT2, HCK, SLC26A5, ITGA7, DDX25, CD274,
BTD, CTXN2, LHX4, POLH, CCDC93, FBXO9, ABCB11, EIF1B, PRSS12, PLSCR3, NRTN, CDK14, BCKDK, AURKB, FNDC10, PSMB4, GINS1, FOXA3, C1R, CYTH4, C1orf116, ARHGAP5, PPA1, DHDDS, ACSL6,
FLNB, SNX2, SETBP1, CNTD1, TUBD1, ARL8A, BTK, RAB29, SMIM3, TGFBRAP1, B3GALNT2, ALKBH3, MGST3, PGAP4, ZCCHC2, MGARP, CRYGS, TUBA3E, DPT, STX7, TIMM50, CCT8, STMN2, CAPN9, MYBPC2,
HMOX2, RAG2

Gene set: periventricular stratum of Pal
